Disease: Bell's palsy
Species: Drosophila melanogaster
Database: Alliance of Genome Resources disease annotations
Description: A facial paralysis resulting from dysfunction in the cranial nerve VII (facial nerve).
Identifier: DOID:12506
Synonyms: acute idiopathic facial neuropathy; acute inflammatory facial neuropathy; Bell's (facial) palsy; Bell's Palsies; Bell palsies; Bell palsy
Parent terms: is a facial paralysis; is a syndrome; is a Herpesviridae Infections
Evidence codes: IEA electronic annotation

Associated genes (2):
- CG7768 (uncharacterized protein): marker via orthology, IEA based on PPIA (Hsa)
- Cyp1 (Cyclophilin 1): marker via orthology, IEA based on PPIA (Hsa)
